Organism: Bos taurus
Source: Gene Ontology annotations
Aspect: biological process
Evidence codes: IBA biological aspect of ancestor; IDA direct assay; IEA electronic annotation; ISS sequence or structural similarity

Genes annotated directly (4):
- CYBRD1 (cytochrome b reductase 1): involved in, IBA
- CYB561A3 (cytochrome b561 family member A3): involved in, IBA
- CYB561D2 (cytochrome b561 family member D2): involved in, ISS; IBA; IEA
- CYB561 (cytochrome b561): involved in, IDA PMID:1623014; IBA

GO term: ascorbate homeostasis
Any process involved in the maintenance of an internal steady state of ascorbate at the level of a cell.
Identifier: GO:0140576
Parent terms: is a carbohydrate homeostasis
